Ncoa1 (nuclear receptor coactivator 1)
Mus musculus, TFLink, small-scale evidence

Targets (11):
- Esr1 (estrogen receptor 1 (alpha)): inferred by curator [TRRUST]; PMID 17446438, 29087512
- Itga5 (integrin alpha 5 (fibronectin receptor alpha)): inferred by curator [TRRUST]; PMID 29087512, 21343398
- Adipoq (adiponectin, C1Q and collagen domain containing): inferred by curator [TRRUST]; PMID 29087512, 18584035
- Gata4 (GATA binding protein 4): inferred by curator [TRRUST]; PMID 29087512, 25101666
- Usp17le (ubiquitin specific peptidase 17-like E): inferred by curator [TRRUST]; PMID 29087512, 24695638
- Ar (androgen receptor): inferred by curator [TRRUST]; PMID 23145053, 29087512
- Nfkbia (nuclear factor of kappa light polypeptide gene enhancer in B cells inhibitor, alpha): inferred by curator [TRRUST]; PMID 15811852, 29087512
- Mef2c (myocyte enhancer factor 2C): inferred by curator [TRRUST]; PMID 24750843, 29087512, 10817756
- Cdkn1a (cyclin dependent kinase inhibitor 1A): inferred by curator [TRRUST]; PMID 29087512, 10817756
- Psat1 (phosphoserine aminotransferase 1): inferred by curator [TRRUST]; PMID 15923603, 29087512
- Twist1 (twist basic helix-loop-helix transcription factor 1): inferred by curator [TRRUST]; PMID 19383905, 29087512
